Organism: Mus musculus
Source: miEAA, NPInter mature

microRNAs (11):
mmu-miR-6341 mmu-miR-154-5p mmu-miR-19a-3p mmu-miR-301a-3p mmu-miR-721 mmu-miR-493-3p mmu-miR-19b-3p mmu-miR-130b-3p mmu-miR-6389 mmu-miR-6382 mmu-miR-301b-3p

microRNA set: NONMMUG030201
